Organism: Homo sapiens
Source: Gene Ontology annotations
Aspect: biological process
Evidence codes: IBA biological aspect of ancestor; IDA direct assay; IEA electronic annotation; IMP mutant phenotype; ISS sequence or structural similarity

Genes annotated directly (22):
- ACADL (acyl-CoA dehydrogenase long chain): involved in, ISS
- ACADVL (acyl-CoA dehydrogenase very long chain): involved in, ISS; IEA
- ANGPTL4 (angiopoietin like 4): involved in, IDA (has input LPL) PMID:29899144
- APOC1 (apolipoprotein C1): involved in, IDA PMID:15576844
- APOC3 (apolipoprotein C3): involved in, IDA PMID:11060345; IDA PMID:18635818
- BRCA1 (BRCA1 DNA repair associated): involved in, IMP PMID:16326698
- CEACAM1 (CEA cell adhesion molecule 1): involved in, ISS
- COP1 (COP1 E3 ubiquitin ligase): involved in, IMP PMID:39920308
- CYP7A1 (cytochrome P450 family 7 subfamily A member 1): involved in, IEA
- DCAF5 (DDB1 and CUL4 associated factor 5): involved in, IBA
- ERLIN1 (ER lipid raft associated 1): involved in, IMP PMID:24217618; IEA
- ERLIN2 (ER lipid raft associated 2): involved in, IMP PMID:24217618; IEA
- KIF12 (kinesin family member 12): involved in, IMP PMID:39920308; IEA
- KLHL25 (kelch like family member 25): involved in, IDA PMID:27664236
- MIR185 (microRNA 185): acts upstream of, IDA PMID:23951060
- MIR30C1 (microRNA 30c-1): acts upstream of, IDA (occurs in liver) PMID:23749231
- MIR33A (microRNA 33a): involved in, ISS (occurs in liver)
- MIR342 (microRNA 342): acts upstream of, IDA PMID:23951060
- MIR548P (microRNA 548p): involved in, IDA (occurs in hepatocyte) PMID:28336556
- TRIB3 (tribbles pseudokinase 3): involved in, IEA; ISS PMID:16794074
- UBR4 (ubiquitin protein ligase E3 component n-recognin 4): involved in, IDA PMID:23932781
- WDTC1 (WD and tetratricopeptide repeats 1): involved in, IBA

Further genes annotated to more specific terms (5):
- MIR132 (microRNA 132)
- MIR204 (microRNA 204)
- MIR766 (microRNA 766)
- PIBF1 (progesterone immunomodulatory binding factor 1)
- SIRT1 (sirtuin 1)

GO term: negative regulation of fatty acid biosynthetic process
Any process that stops, prevents, or reduces the frequency, rate or extent of the chemical reactions and pathways resulting in the formation of fatty acids.
Identifier: GO:0045717
Synonyms: down regulation of fatty acid biosynthetic process; down-regulation of fatty acid biosynthetic process; downregulation of fatty acid biosynthetic process; negative regulation of fatty acid anabolism; negative regulation of fatty acid biosynthesis; negative regulation of fatty acid formation
Parent terms: is a regulation of fatty acid biosynthetic process; is a negative regulation of fatty acid metabolic process; is a negative regulation of lipid biosynthetic process
Regulates: negatively regulates fatty acid biosynthetic process
Child terms with annotated genes: negative regulation of prostaglandin biosynthetic process (5)
